Organism: Homo sapiens
Source: Harmonizome dataset HPO Gene-Disease Associations
Set type: phenotype
Association: gene-phenotype associations by mapping disease genes to disease phenotypes
Measurement: association by data aggregation

Genes (329):
EPHX1, RFC2, MGP, FANCF, MAPK1, MYH3, PEX12, EFEMP2, PSAT1, TMEM216, NEB, WASHC5, POR, PEX11B, FIG4, SOX3, CHRND, BCR, HADHB, RAD51C, MKS1, FGFR1, PREPL, KIF5C, FANCE,
SARS2, COL11A1, FANCL, SIX6, RET, ATP8B1, SMN1, COL5A2, ABCB4, CNTN1, GATA1, NRAS, HRAS, CREBBP, PEX6, PROKR2, HNF1B, FAM111A, CC2D2A, NDN, ZMPSTE24, COL3A1, MYCN, NEK8, SETBP1,
SOX17, FLNB, ELN, F5, FGA, AGTR1, TRIP11, GTF2IRD1, FOXE1, CHRNB1, EFNB1, WDPCP, HTR1A, COL2A1, THPO, TSEN54, RPGRIP1L, RAD21, PPM1B, GJA1, DIS3L2, VPS13B, CEP57, BMP4, DOK7,
PAH, FGB, NSDHL, DYNC2I2, TSFM, MEGF10, FANCG, SLC25A19, HOXD13, CORIN, MUSK, ERBB3, TMEM70, B3GLCT, PEX2, WNT7A, ZC4H2, NECAP1, KAT6B, PKLR, ABCC6, PEX16, VANGL1, HYLS1, DMPK,
BMPER, FANCD2, FERMT1, CLCNKA, RAPSN, HOXA13, CCBE1, AMER1, TSHR, WDR62, CLIP2, COX15, ORC1, CHRM3, YWHAE, SLC17A5, SLC27A4, BRIP1, PMM2, WDR35, STOX1, PRRX1, CLCNKB, INVS, ITGA6,
SLC26A3, TMCO1, BAZ1B, COL6A1, PLOD1, PEX26, DHCR7, PNPO, AFP, RAF1, SLC26A2, NPC2, MTM1, ALDH7A1, LMNA, ABCA12, GJB2, NIPBL, ACTA1, NKX2-5, HBA2, IFT80, MPL, IBA57, KLHL41,
RBPJ, SLC35D1, NSD2, ERCC4, FUZ, COL5A1, SLC12A1, PEX19, FANCA, PEX5, SHH, BUB1B, INPPL1, FOXF1, HADHA, HBA1, SYCP3, WNT3, CCDC22, NEU1, RYR1, NPC1, BSND, PEX1, SELENON,
SKIC3, GBA1, ATN1, PEX14, CHD7, NR3C2, GUSB, FLII, GPC4, CHRNE, PHOX2B, IGHMBP2, DYNC2I1, CDAN1, FANCM, FGFR3, VPS33B, ESCO2, ASCL1, TCTN2, KRAS, A2ML1, LIFR, DOCK6, VIPAS39,
EOGT, NEK1, ALPL, ARHGAP31, HDAC8, CEP290, CPT2, FGF20, B9D2, FLT4, GBE1, MRPS22, AGT, B9D1, HIC1, PPARG, TBL2, FANCI, BUB1, HSD17B4, PDX1, VTI1A, SMC3, TINF2, TMEM231,
FLVCR2, COL1A2, KIF7, PTPN11, NOTCH1, HSPG2, SOX18, PPP1R3A, SEMA3E, ACTG2, SOX9, DNM2, GPC3, PEX13, BUB3, SOX2, RPGRIP1, COL6A3, CAMKMT, GPC6, CHRNG, HESX1, FAT4, PALB2, COL1A1,
PHGDH, MYH7, NPHP3, BRCA2, MBTPS2, CD96, XIST, ADAMTS2, CRKL, ITGB4, OTX2, SOS1, PIGN, TMEM67, ASXL1, FGG, SERPINH1, STRADA, SLC3A1, PLEC, UBA1, DNM1L, CRPPA, PEX3, TPM3,
GLE1, INSR, RAI1, OFD1, SPINT2, FBLN5, DYNC2H1, PTF1A, CRTAP, AGGF1, RIT1, MAP2K1, PEX10, SNRPN, TTC7A, ITGA8, SCARF2, CPT1A, FANCB, PAFAH1B1, EBP, JAK2, ALG1, GTF2I, TRPV4,
MAFB, KLF1, LHX1, POMP, BRAF, NELFA, SMC1A, PTH1R, GATA6, ACE, KCNJ1, COL6A2, SF3B4, GMPPB, SLX4, CHRNA1, AIMP1, LIMK1, PAX2, TCTN3, REN, LBR, PKHD1, FANCC, MAP2K2,
LETM1, RPS19, RNU4ATAC, ALX4

Gene set: abnormality of prenatal development or birth
An abnormality of the fetus or the birth of the fetus, excluding structural abnormalities. (Human Phenotype Ontology, HP_0001197)
Link: http://compbio.charite.de/hpoweb/showterm?id=HP:0001197
